Organism: Homo sapiens
Source: DoRothEA
Confidence scale: A (highest, curated) to E (lowest, predicted from motifs or co-expression)

Confidence C, negative mode of regulation (1):
- NR2F6 (nuclear receptor subfamily 2 group F member 6)

Confidence C, positive mode of regulation (68):
- ERBB2 (erb-b2 receptor tyrosine kinase 2)
- STN1 (STN1 subunit of CST complex)
- BCL3 (BCL3 transcription coactivator)
- STARD10 (StAR related lipid transfer domain containing 10)
- TGM2 (transglutaminase 2)
- SYT12 (synaptotagmin 12)
- GSN (gelsolin)
- ADGRG1 (adhesion G protein-coupled receptor G1)
- MAPKAP1 (MAPK associated protein 1)
- NIBAN2 (niban apoptosis regulator 2)
- BAIAP2L1 (BAR/IMD domain containing adaptor protein 2 like 1)
- P3H2 (prolyl 3-hydroxylase 2)
- NHSL3 (NHS like 3)
- DENND1A (DENN domain containing 1A)
- NRXN1 (neurexin 1)
- GTF2IRD1 (GTF2I repeat domain containing 1)
- VDR (vitamin D receptor)
- PPP5C (protein phosphatase 5 catalytic subunit)
- PNKD (PNKD metallo-beta-lactamase domain containing)
- RARA (retinoic acid receptor alpha)
- CAPN2 (calpain 2)
- XYLT1 (xylosyltransferase 1)
- PPFIBP2 (PPFIB scaffold protein 2)
- PIK3C2B (phosphatidylinositol-4-phosphate 3-kinase catalytic subunit type 2 beta)
- NDUFAF6 (NADH:ubiquinone oxidoreductase complex assembly factor 6)
- DNAJB12 (DnaJ heat shock protein family (Hsp40) member B12)
- DMD (dystrophin)
- OGDH (oxoglutarate dehydrogenase)
- MYO18A (myosin XVIIIA)
- LLGL2 (LLGL scribble cell polarity complex component 2)
- NFIA (nuclear factor I A)
- MSI2 (musashi RNA binding protein 2)
- HDAC11 (histone deacetylase 11)
- CUEDC1 (CUE domain containing 1)
- RAP1GAP (RAP1 GTPase activating protein)
- ACSS2 (acyl-CoA synthetase short chain family member 2)
- POR (cytochrome p450 oxidoreductase)
- CYP19A1 (cytochrome P450 family 19 subfamily A member 1)
- SOX6 (SRY-box transcription factor 6)
- WNK2 (WNK lysine deficient protein kinase 2)
- PAK4 (p21 (RAC1) activated kinase 4)
- NAALADL2 (N-acetylated alpha-linked acidic dipeptidase like 2)
- ASCC2 (activating signal cointegrator 1 complex subunit 2)
- UBE2V1 (ubiquitin conjugating enzyme E2 V1)
- SLC22A23 (solute carrier family 22 member 23)
- MGLL (monoglyceride lipase)
- DNAJC5B (DnaJ heat shock protein family (Hsp40) member C5 beta)
- ACSS1 (acyl-CoA synthetase short chain family member 1)
- STRBP (spermatid perinuclear RNA binding protein)
- EPHB4 (EPH receptor B4)
- SLC35F6 (solute carrier family 35 member F6)
- TRIB3 (tribbles pseudokinase 3)
- SYNPO (synaptopodin)
- BHLHE40 (basic helix-loop-helix family member e40)
- TXNRD1 (thioredoxin reductase 1)
- DLG2 (discs large MAGUK scaffold protein 2)
- MARK2 (microtubule affinity regulating kinase 2)
- HK1 (hexokinase 1)
- SLC9A1 (solute carrier family 9 member A1)
- GREB1 (growth regulating estrogen receptor binding 1)
- RBM47 (RNA binding motif protein 47)
- NFATC2 (nuclear factor of activated T cells 2)
- TENM4 (teneurin transmembrane protein 4)
- RGS6 (regulator of G protein signaling 6)
- CAPN8 (calpain 8)
- TMEM164 (transmembrane protein 164)
- ATP1B1 (ATPase Na+/K+ transporting subunit beta 1)
- TMCO4 (transmembrane and coiled-coil domains 4)

Transcription factor: ESRRA (estrogen related receptor alpha)
